Category: Signaling: lipid: phospholipase patatin
Species: Caenorhabditis elegans
Database: WormCat

Genes (4):
- nte-2 (Putative patatin-like phospholipase domain-containing protein M110.7)
- D1054.1 (PNPLA domain-containing protein)
- nte-1 (Patatin-like phospholipase domain-containing protein ZK370.4)
- B0524.2 (PNPLA domain-containing protein)
